# Endometrial adenocarcinoma

Organism: Homo sapiens
Source: Enrichr library DisGeNET
Set type: genes associated with a disease
Resource: https://www.disgenet.org

Genes (128):
- THEMIS2 (thymocyte selection associated family member 2)
- ESR1 (estrogen receptor 1)
- PTGS2 (prostaglandin-endoperoxide synthase 2)
- PPARD (peroxisome proliferator activated receptor delta)
- CXCR4 (C-X-C motif chemokine receptor 4)
- FST (follistatin)
- PPME1 (protein phosphatase methylesterase 1)
- ESR2 (estrogen receptor 2)
- FASN (fatty acid synthase)
- IGF1 (insulin like growth factor 1)
- CCR6 (C-C motif chemokine receptor 6)
- BAX (BCL2 associated X, apoptosis regulator)
- BIRC5 (baculoviral IAP repeat containing 5)
- SLC12A9 (solute carrier family 12 member 9)
- DAPK1 (death associated protein kinase 1)
- MIR372 (microRNA 372)
- RPL36A (ribosomal protein L36a)
- MUC4 (mucin 4, cell surface associated)
- TNF (tumor necrosis factor)
- UCN (urocortin)
- CSF1R (colony stimulating factor 1 receptor)
- AR (androgen receptor)
- PCNA (proliferating cell nuclear antigen)
- MSH2 (mutS homolog 2)
- MSN (moesin)
- RBP1 (retinol binding protein 1)
- CLDN7 (claudin 7)
- BCL2 (BCL2 apoptosis regulator)
- KLF9 (KLF transcription factor 9)
- SLIT2 (slit guidance ligand 2)
- FOXR2 (forkhead box R2)
- LIF (LIF interleukin 6 family cytokine)
- LNPEP (leucyl and cystinyl aminopeptidase)
- PTEN (phosphatase and tensin homolog)
- PAEP (progestagen associated endometrial protein)
- IGFBP1 (insulin like growth factor binding protein 1)
- EPHB2 (EPH receptor B2)
- SLIT3 (slit guidance ligand 3)
- EIF4E (eukaryotic translation initiation factor 4E)
- THBS2 (thrombospondin 2)
- RAB40B (RAB40B, member RAS oncogene family)
- NDC80 (NDC80 kinetochore complex component)
- PIK3R2 (phosphoinositide-3-kinase regulatory subunit 2)
- HOXA11 (homeobox A11)
- HMGN5 (high mobility group nucleosome binding domain 5)
- EGFR (epidermal growth factor receptor)
- IL11 (interleukin 11)
- OLFM4 (olfactomedin 4)
- MAPK3 (mitogen-activated protein kinase 3)
- SAG (S-antigen visual arrestin)
- SCGB1A1 (secretoglobin family 1A member 1)
- INTS2 (integrator complex subunit 2)
- SHBG (sex hormone binding globulin)
- ERBB2 (erb-b2 receptor tyrosine kinase 2)
- CDKN2A (cyclin dependent kinase inhibitor 2A)
- TGFA (transforming growth factor alpha)
- NEURL1 (neuralized E3 ubiquitin protein ligase 1)
- MIR202 (microRNA 202)
- ETS1 (ETS proto-oncogene 1, transcription factor)
- TMEM54 (transmembrane protein 54)
- MIR34A (microRNA 34a)
- FES (FES proto-oncogene, tyrosine kinase)
- NEU1 (neuraminidase 1)
- WIF1 (Wnt inhibitory factor 1)
- CACUL1 (CDK2 associated cullin domain 1)
- POTEF (POTE ankyrin domain family member F)
- RHOC (ras homolog family member C)
- ADAMTS1 (ADAM metallopeptidase with thrombospondin type 1 motif 1)
- IGF2 (insulin like growth factor 2)
- MDM2 (MDM2 proto-oncogene)
- DAP (death associated protein)
- CHST3 (carbohydrate sulfotransferase 3)
- MT-CO2 (mitochondrially encoded cytochrome c oxidase II)
- EBAG9 (estrogen receptor binding site associated antigen 9)
- PAX2 (paired box 2)
- HIF1A (hypoxia inducible factor 1 subunit alpha)
- NOTCH1 (notch receptor 1)
- CEACAM1 (CEA cell adhesion molecule 1)
- IFNG (interferon gamma)
- FGF2 (fibroblast growth factor 2)
- CAV1 (caveolin 1)
- PGR (progesterone receptor)
- PGF (placental growth factor)
- VEGFA (vascular endothelial growth factor A)
- TP53 (tumor protein p53)
- PTGER4 (prostaglandin E receptor 4)
- SYTL2 (synaptotagmin like 2)
- EDN1 (endothelin 1)
- FGFR2 (fibroblast growth factor receptor 2)
- KCNH6 (potassium voltage-gated channel subfamily H member 6)
- KRAS (KRas proto-oncogene, GTPase)
- HOXA10 (homeobox A10)
- MAPK1 (mitogen-activated protein kinase 1)
- CXCR2 (C-X-C motif chemokine receptor 2)
- TAM (Myeloproliferative syndrome, transient (transient abnormal)
- CTSD (cathepsin D)
- AKT1 (AKT serine/threonine kinase 1)
- STAT3 (signal transducer and activator of transcription 3)
- RARA (retinoic acid receptor alpha)
- POU5F1 (POU class 5 homeobox 1)
- CLDN1 (claudin 1)
- DLL1 (delta like canonical Notch ligand 1)
- EGF (epidermal growth factor)
- CRABP1 (cellular retinoic acid binding protein 1)
- ACKR3 (atypical chemokine receptor 3)
- ACTB (actin beta)
- CCL28 (C-C motif chemokine ligand 28)
- CXCL12 (C-X-C motif chemokine ligand 12)
- APC (APC regulator of Wnt signaling pathway)
- INHA (inhibin subunit alpha)
- CCL20 (C-C motif chemokine ligand 20)
- CDKN1A (cyclin dependent kinase inhibitor 1A)
- AGTR1 (angiotensin II receptor type 1)
- FGF7 (fibroblast growth factor 7)
- STOML2 (stomatin like 2)
- CSF1 (colony stimulating factor 1)
- ERRFI1 (ERBB receptor feedback inhibitor 1)
- DUSP6 (dual specificity phosphatase 6)
- RCAN1 (regulator of calcineurin 1)
- MIR145 (microRNA 145)
- CDC42SE2 (CDC42 small effector 2)
- FUT4 (fucosyltransferase 4)
- CXCL1 (C-X-C motif chemokine ligand 1)
- FGF3 (fibroblast growth factor 3)
- PR@
- RASSF1 (Ras association domain family member 1)
- FOXO1 (forkhead box O1)
- CEACAM5 (CEA cell adhesion molecule 5)
